Organism: Mus musculus
Source: miEAA, GO Annotations indirect mature

microRNAs (12):
mmu-miR-149-5p, mmu-miR-301b-3p, mmu-miR-3093-5p, mmu-miR-181a-5p, mmu-miR-669n, mmu-miR-17-5p, mmu-miR-541-5p, mmu-miR-669c-5p, mmu-miR-129-5p, mmu-miR-3964, mmu-miR-375-3p, mmu-miR-425-5p

microRNA set: peptide hormone receptor binding (GO:0051428)
